# ZNF544 (zinc finger protein 544)

Organism: Homo sapiens
Source: ChEA3 tissue library, urinary
Content: genes co-expressed with the factor in samples of this tissue

Co-expressed genes (300):
ZNF605 ZNF224 ZNF780B ZNF529 ZNF225 ZNF121 ZNF549 ZNF551 ZNF417 ZNF562 ZNF790 GPATCH2L THADA ZNF814 ZNF546 ZNF559 ZNF765 DLEU1 ZNF283 ZNF558 ZFP14 PUS7L CSPG4P12 ZNF8 ZNF264
ZNF587B ZNF611 ZNF543 RSKR ZNF284 ZNF426 ZNF442 ZNF567 RP11-1023L17.1 ZNF559-ZNF177 ZNF519 ZNF772 ZNF780A ZNF321P ARL17B ZFP30 ZNF788P SMG1P1 TTC6 LRRC37A2 ZNF587 TIMM23B ZNF573 NPIPB4 SMG1
ZNF37BP ZNF440 ZNF470 ZNF776 ZNF234 CROCCP3 ZNF799 GK5 ZNF785 RP11-124L9.1 COA1 CTD-2554C21.2 CATSPERB RP11-124L9.2 ZNF846 SMG1P3 ALOX12P2 KPNA5 ODF2L POLR1HASP SMIM8 SLC35A3 TPM3P9 ZNF525 ZNF813
ZNF460 ZNF571 CA5B IPO5P1 ZNF561 ZNF320 ZNF451 ZNF493 ZNF548 ZNF329 SFT2D2 AC074141.3 HELB ZNF207 CRLF3 POU5F2 WHAMMP3 ZNF154 RRN3P1 PIAS2 RP11-1023L17.2 B4GALNT2 ZNF268 ZNF37A ZNF568
CCDC144BP MAVS ZNF808 METTL8 ZNF345 ZNF708 MCPH1 ZNF100 ZNF141 ZBTB37 HERC2P9 AVL9 S100PBP ZNF26 UGGT2 PFN1P2 ZNF555 LINS1 MAPKAPK5 PIGL NOPCHAP1 WDPCP USP49 LRRC37B TIGD1
RAD51B LIMD1 ZNF439 BMS1P1 ZNF586 FSIP2 MCM9 PSMD10P1 CFLAR INTS6 KIAA1328 ZNF20 FAM241A FAM186A NR2C2 ZNF506 ZNF616 ZNF606 ZNF736 ZBTB35 NEDD4 MLANA MLH3 ZNF490 RPAP2
ZNF570 GSDMB ZNF429 POC1B ZNF564 NAIP CCDC90B ATP9B C12orf76 USP6NL TMEM182 CDKL5 PIK3C3 FRK RASEF SLX4IP EML6 RBM22P4 LCLAT1 TRMT44 RP11-705C15.2 NUBPL RGPD5 FAM106A ZNF621
LRRTM4 SUZ12P1 MGA ZNF69 ZFP82 RPAIN FHAD1 ERVW-1 PTCD3 FTO CEP192 ALG11 TMEM236 TAOK1 RP11-10O17.1 SPDYE3 ADAMTSL3 RP11-474L11.5 RP11-308D16.2 RP11-252A24.2 L3MBTL1 ZNF266 DMAC2L ZNF260 RICTOR
LINC00680 TMEM212 C2orf92 GUSBP2 ZNF273 CTD-2026D20.3 PARP15 ACOT11 SCAI ZFYVE26 JRK DTWD1 SLC9A7 ZNF726 ESR2 PROX2 FNTA KCNB1 MTERF1 VPS53 CCDC125 SZT2 BPTF NBPF9 VPS13B
SULT1B1 DDHD1 ELMOD3 CATSPER2 TMEM161B REL ERCC4 SIDT1 CEP43 REV3L IQANK1 ZNF552 CTD-2566J3.2 INTU RP3-449O17.1 CEP152 ZNF28 RP11-111M22.2 TSEN2 MPV17L GLB1L3 DET1 PGBD4 USP8 MYH7B
RP11-646I6.3 ALMS1 ZNF221 CEP89 ZNF793 CARD14 ICE2 KATNBL1 VDAC1P8 ZNF507 MMS22L PPIP5K2 ZNF195 GSTO2 PGAP1 ZNF714 FAM228B ZNF43 GEN1 ZNF226 SLC35E2A C8orf44 NAPG RP11-188C12.2 ZNF891
RP1-76C18.1 STXBP4 SENP5 SMG1P7 MIPOL1 ZNF235 ZMYM2 NF1 EEF2K APOL4 ATG14 ORC4 ZNF600 ZNF81 LRCH3 MTO1 ASB3 ZNF530 ZNF430 ZNF8-ERVK3-1 OMG WTIP RP11-849H4.2 NHLRC2 CYB5R4
